Organism: Danio rerio
Source: FishEnrichr library GO Biological Process GeneRIF
Set type: genes linked to the term through PubMed papers that mention both

Genes (10):
- 192346
- amfra (autocrine motility factor receptor a)
- cdh2 (cadherin 2, type 1, N-cadherin (neuronal))
- cse1l (chromosome segregation 1 like)
- grnb (granulin b)
- igfbp3 (insulin like growth factor binding protein 3)
- slc35c1 (solute carrier family 35 member C1)
- slc39a10 (solute carrier family 39 member 10)
- sox2 (SRY-box transcription factor 2)
- wnt8a (wingless-type MMTV integration site family, member 8a)

Gene set: negative regulation of protein transport (GO:0051224)
